Organism: Rattus norvegicus
Source: Alliance of Genome Resources disease annotations
Evidence codes: IEA electronic annotation

Associated genes (1):
- Psmc1 (proteasome 26S subunit, ATPase 1): implicated via orthology, IEA based on PSMC1 (Hsa), Rpt2 (Dme)

Disease: neurodevelopmental disorder with poor growth, spastic tetraplegia, and hearing loss
An autosomal recessive intellectual developmental disorder that is characterized by poor growth, spastic tetraplegia, and hearing loss and that has material basis in homozygous mutation in the PSMC1 gene on chromosome 14q32.
Identifier: DOID:0081324
Synonyms: Birk-Aharoni syndrome; BKAH; NEDGTH
Parent terms: is a autosomal recessive intellectual developmental disorder; is a quadriplegia; is a Hearing Loss; is a Growth Disorders
